TAP complex binding
Gallus gallus, Gene Ontology annotations

Binding to a TAP complex.

Identifier: GO:0062061
Parent terms: is a protein-containing complex binding
Aspect: molecular function
Evidence codes: IBA biological aspect of ancestor

Genes annotated directly (2):
- TAPBP (TAP binding protein): enables, IBA
- TAPBPL (TAP binding protein like): enables, IBA
